Organism: Rattus norvegicus
Source: Rat Genome Database disease ontology annotations
Evidence codes: ISO sequence orthology

Genes annotated directly (1):
- Med12 (mediator complex subunit 12): ISO from OMIM; ISO from ClinVar PMID:17334363

Disease: FG Syndrome 1
This disease is an X-linked recessive mental retardation syndrome characterized by dysmorphic features, including relative macrocephaly, hypertelorism, downslanted palpebral fissures, prominent forehead with frontal hair upsweep, and broad thumbs and halluces. Affected individuals tend to be hyperactive and talkative.
Identifier: DOID:9007898
Synonyms: FGS1; MENTAL RETARDATION, LARGE HEAD, IMPERFORATE ANUS, CONGENITAL HYPOTONIA, AND PARTIAL AGENESIS OF CORPUS CALLOSUM
Parent terms: is a FG syndrome
